Relations of Homo sapiens FSIP2 in MSigDB transcription factor motif sets, through Pathway Commons

FSIP2 has its expression controlled by HSF1; LEF1.